Gene list: soat1
Species: Homo sapiens
Database: Harmonizome dataset GeneRIF Biological Term Annotations
Description: sterol O-acyltransferase 1. The protein encoded by this gene belongs to the acyltransferase family. It is located in the endoplasmic reticulum, and catalyzes the formation of fatty acid-cholesterol esters. This gene has been implicated in the formation of beta-amyloid and atherosclerotic plaques by controlling the equilibrium between free cholesterol and cytoplasmic cholesteryl esters. Alternatively spliced transcript variants have been found for this gene. [provided by RefSeq, Nov 2011] (NCBI Entrez Gene Database, 6646)
Set type: biological term
Association: gene-biological term associations from literature-supported statements describing functions of genes
Measurement: association by literature curation

Genes (2):
- NR5A1 (nuclear receptor subfamily 5 group A member 1)
- SOAT1 (sterol O-acyltransferase 1)
